D-serine ammonia-lyase activity
Schizosaccharomyces pombe, Gene Ontology annotations

Catalysis of the reaction: D-serine = pyruvate + NH4+.

Identifier: GO:0008721
Parent terms: is a ammonia-lyase activity
Aspect: molecular function
Evidence codes: IBA biological aspect of ancestor; IDA direct assay; IEA electronic annotation; ISS sequence or structural similarity

Genes annotated directly (2):
- sry1 (serine racemase Sry1): enables, IDA PMID:19155267; IDA PMID:19640845; IEA; IBA
- SPOM_SPAC1039.06 (D-serine ammonia-lyase activity): enables, IEA; ISS; IBA
